Compound: Cinobufagin
Species: Homo sapiens
Database: DSigDB
Evidence: ChEMBL activity

Targets (1):
- CLCN3 (Cl-/H+ antiporter 3)
